Gene set: Gr5vs Gr 4
Species: Homo sapiens
Database: Enrichr library COVID-19 Related Gene Sets 2021
Set type: gene sets from coronavirus studies: infection signatures, host interactors and screen hits
Resource: https://maayanlab.cloud/covid19/

Genes (85):
PRSS23, IMPA2, XCR1, ADAMTS9, CHP2, BID, MT1X, FETUB, SLC13A5, PTPRZ1, ICAM1, FLG, KRT10, POLR3G, CDHR1, LGALS7B, SERPINA12, IRAK3, IL37, KRT2, BOC, FAM162A, CXCL8, KRT6C, POU3F1,
ASAP3, KYNU, SLC46A2, KRT14, MN1, HEPHL1, NSG1, PANK1, XDH, IL23A, CALML3, SAMD12, CXCL5, LTB4R, BLMH, TGM3, DSG1, KRT9, ARL5A, CSRP2, IL22RA1, HRNR, DLG2, HSPA2, CA6,
C3, AMDHD1, SLC7A8, NCEH1, BIRC3, KANK4, VNN1, DEGS1, MAF, FABP5, LYN, GBP6, SERPINE2, CEBPA, CXCL6, KRT1, ZC3H11A, SH3TC2, GSTA4, NEFH, C5AR2, ELMOD1, GGCT, TGFBI, FOXN1,
RAB5B, CCL20, DSC1, ALOX12B, NELL2, LPCAT4, THEM5, SLC6A14, BEAN1, RPTN
